# NRF1

Organism: Mus musculus
Source: Enrichr library JASPAR PWM Mouse 2025
Set type: genes with a predicted binding motif of a transcription factor near the promoter
Resource: https://jaspar.elixir.no/

Genes (2500):
2900026A02Rik, 6430548M08Rik, Aagab, Aatf, Aatk, Abca2, Abca3, Abca5, Abcb10, Abcc10, Abcd3, Abcf3, Abhd17a, Abhd17c, Abhd18, Abhd4, Abhd5, Abi2, Ablim2, Abr, Abtb1, Acaca, Acad10, Acan, Acap3,
Acbd4, Acot13, Acot7, Acsl3, Actg1, Actl7b, Actn1, Actn4, Actr2, Actr3, Actrt3, Acvr1b, Acvr2a, Adam11, Adam23, Adamts18, Adamts2, Adamts1, Adamts7, Adap1, Adarb1, Adcy1, Adcy2, Adcy6, Adcy8,
Adcy9, Adgra3, Adgrb2, Adgrg6, Adgrl2, Adgrl3, Ado, Adora1, Aebp1, Afdn, Aff4, Agap3, Ago1, Ago2, Ago4, Agpat3, Agrp, Ahctf1, Ahcy, Ahi1, Ahr, Aifm1, Ajap1, Ak5, Ak8,
Akap1, Akap8, Akirin1, Akirin2, Akr1b10, Akt1, Akt2, Akt3, Alas1, Aldh18a1, Aldh1a2, Alg5, Alg6, Alkal2, Alyref, Amfr, Amigo1, Anapc11, Anapc13, Anapc16, Anapc5, Angpt4, Ank, Ank1, Ank2,
Ankib1, Ankrd10, Ankrd11, Ankrd17, Ankrd29, Ankrd34c, Ankrd44, Ankrd63, Ankrd9, Anks6, Anln, Ano6, Anp32a, Anp32e, Ap1ar, Ap2a2, Ap3m2, Ap3s1, Ap5b1, Apaf1, Apba1, Apbb2, Aplp1, Apoc1, App,
Appbp2, Aprt, Arf1, Arf3, Arfgap3, Arglu1, Arhgap10, Arhgap21, Arhgap28, Arhgap31, Arhgap35, Arhgap39, Arhgap44, Arhgap5, Arhgdia, Arhgef17, Arhgef25, Arhgef28, Arhgef37, Arhgef7, Arid2, Arih1, Ark2c, Ark2n, Arl4a, Arl5a,
Arl6ip6, Arln, Armc6, Arnt2, Arpc1a, Arrb2, Arrdc2, Arrdc3, Arsg, Arsk, Asap1, Ascl1, Ascl2, Asdurf, Bnc1, Asns, Asph, Asphd2, Asrgl1, Astn2, Asxl3, Asz1, Atad2b, Atad5, Ate1,
Atf5, Atg3, Atg4d, Atg5, Atl2, Atm, Atn1, Atoh8, Atp11a, Atp1a3, Atp1a4, Atp1b1, Atp2a2, Atp2b4, Atp5f1c, Atp7a, Atp8b1, Atp9a, Atpsckmt, Atrn, Atrnl1, Atxn1, Atxn2l, Atxn7, Atxn7l2,
Atxn7l3, Aup1, Azin2, B3galnt1, B3galnt2, B3galt6, B3gnt9, B4galnt3, B4galt2, B4galt5, B4galt6, Bad, Bag2, Bag4, Baiap2, Bambi, Barx1, Barx2, Bax, Baz2b, Bbs2, Bcar3, Bcl11b, Bcl2, Bcl7b,
Bcl7c, Bcorl1, Begain, Bend4, Bend6, Bex2, Bfsp1, Bhlhe23, Bicc1, Bicdl1, Bicral, Birc2, Birc5, Birc6, Bltp2, Bmal1, Bmal2, Bmper, Bmpr1a, Bmpr2, Bnc2, Bnip3l, BOD1L1, Bok, Bop1,
Bpi, Bpifb3, Bptf, Brd1, Brd2, Brd4, Brf1, Bri3bp, Brme1, Brwd1, Bsg, Bsn, Btbd1, Btbd2, Btbd7, Btbd9, Btg3, C1ql1, C1ql3, C2cd2, Ca2, Cables2, Cacna2d1, Cacng4, Cadm4,
Cadps2, Calca, Calhm6, Calm3, Calml4, Camk2b, Camkk2, Camsap1, Camsap2, Camta1, Cand2, Caprin1, Card10, CARD16, Card19, Cars2, Catsper2, Catsperd, Catspere1, Cbarp, Cbfa2t2, Cbl, Cbln4, Cbx4, Cbx6,
Cbx7, Cc2d1a, Ccar1, Ccdc120, Ccdc127, Ccdc14, Ccdc149, Ccdc171, Ccdc6, Ccdc69, Ccdc85b, Ccdc85c, Ccdc92, Cchcr1, Ccna2, Ccne1, Ccne2, Ccni, Ccnk, Ccnl1, Ccny, Ccsap, Ccser2, Cct3, Cct5,
Cd200r1, Cd2ap, Cd3e, Cd55, Cdc34, Cdc42bpa, Cdc42bpb, Cdc42ep4, Cdc42se2, Cdc50b, Cdc5l, Cdh19, Cdh2, Cdh22, Cdh4, Cdk13, Cdk2ap1, Cdk5r1, Cdk8, Cdk9, Cdkl4, Cdkn1c, Cdkn2aip, Cdkn2b, Cdkn2c,
Cdpf1, Cdt1, Cdv3, Cdx1, Cdyl2, Cebpg, Cecr2, Celf1, Celf5, Celsr1, Celsr2, Cemip2, Cenpb, CENPS-CORT, Cenpv, Cep170, Cep19, Cep192, Cep63, Cep76, Cep78, Cep85, Cerk, Cerkl, Cers1,
Cetn1, Cfap119, Cfap99, Cfh, Chchd4, Chd1, Chd1l, Chd6, Chd7, Chd8, Chek2, Cherp, Chic2, Chml, Chmp2b, Chmp5, Chn1, Chpf, Chrac1, Chrd, Chrm3, Chrnb2, Chst10, Chst15, Chst2,
Chtf8, Cimip3, Cisd1, Cisd2, Ckap4, Ckm, Clcn5, Clcnka, Clec16a, Clec2l, Clock, Clptm1, Clstn1, Cmc1, Cmc4, Cmip, Cmpk1, Cnbd2, Cnih1, Cnksr2, Cnksr3, Cnot1, Cnot2, Cnot6, Cnppd1,
Cntln, Coa5, Cobl, Cog6, Col13a1, Col4a1, Col4a2, Commd3, Cops7b, Coq10a, Coq7, Coro1c, Coro2a, Coro2b, Cox17, Cpeb2, Cpne2, Cpne5, Cpne6, Cpsf1, Cpsf4, Cptp, Cpxm2, Cracdl, Cramp1,
Crebbp, Crem, Crim1, Cript, Crk, Crlf3, Crmp1, Crtac1, Crtc1, Crtc3, Csf3r, Csnk2b, CTAG1B, Ctbp1, Ctcf, Ctdspl, Ctnna3, Ctnnbip1, Ctps1, Ctsz, Ctu2, Ctxn1, Cul3, Cul4a, Cux2,
Cwc22, Cyfip2, Cyld, Cyp26a1, Cyp46a1, Cysrt1, Cyth1, Dach2, Dact1, Dact2, Dad1, Dagla, Dapk3, Dbf4, Dcaf8, Dctn6, Dcun1d2, Ddhd1, Ddhd2, Ddit3, Ddx20, Ddx56, Defa6, Dek, Dennd11,
Dennd2a, Dennd5b, Depdc7, Derpc, Dgkh, Dgki, Dhrs13, Dhx15, Dhx30, Dhx34, Dicer1, Dio3, Dip2a, Dipk1a, Dipk1b, Dipk2a, Dlg5, Dlgap2, Dlgap3, Dll1, Dmac2, Dmac2l, Dmxl1, Dmxl2, Dna2,
Dnaaf1, Dnaaf19, Dnaaf4, Dnaaf5, DNAH7, Dnai1, Dnaja2, Dnajc13, Dnajc17, Dnajc21, Dnajc5, Dnm1, Dnpep, Doc2b, Dock3, Dock4, Dock5, Dock7, Dock8, Dock9, Dok7, Dop1a, Dpep2, Dpep3, Dpf2,
Dpf3, Dpp9, Dpy19l1, Dram1, Dscam, Dst, Dtl, Dtnbp1, Dtwd2, Dtx4, Dusp22, Dvl1, Dvl2, Dym, Dync1li1, DYNLT1, DYNLT2, Dyrk1a, E2f1, E2f6, E2f7, E2f8, Eapp, Ear3, Ebag9,
Ecel1, Ecpas, Edaradd, Edem3, Eef1d, Eef2k, Eefsec, Eeig1, Efcab11, Efna1, Eftud2, Egln1, Egln2, Ehmt1, Ehmt2, Ei24, Eid1, Eid2, Eif1, Eif1ax, Eif3a, Eif4a3, EIF5AL1, Elac1, Elavl3,
Elfn2, Elmod1, Eloa, Elob, Elof1, Elp6, Emilin3, Eml3, Eml4, Emsy, En2, Enah, Enc1, Endod1, Endov, Eno1, Enoph1, Enox1, Enpp1, Enpp4, Entpd4, Entr1, Entrep1, Entrep2, Epb41,
Epb41l4b, Epha8, Ephb1, Ephb2, Epn1, Epn2, Epop, Eps15l1, Erc1, Erc2, Erg, Eri1, Erlin1, Ermard, Ero1a, Erp29, Esco1, Esrra, Etaa1, Etf1, Etfb, Etfdh, Etv4, Etv5, Etv6,
Exoc5, Exoc6b, Exoc8, Exosc7, Exosc8, Ext1, Eya2, Eya4, Ezh1, F2r, Fa2h, Fam120a, Fam120c, Fam131b, Fam135a, Fam163b, Fam168b, Fam171a2, Fam174c, Fam187b, Fam193b, Fam217b, Fam222a, Fam228b, Fam241a,
Fam3c, Fam53b, Fam78a, Fam98a, Fam98c, FAM9B, Fance, Fancf, Farp2, Fasn, Fastkd3, Faxc, Fbrsl1, Fbxl14, Fbxl17, Fbxl20, Fbxl3, Fbxl7, Fbxo11, Fbxo2, Fbxo28, Fbxo30, Fbxo32, Fbxo33, Fbxo36,
Fbxo42, Fbxo44, Fbxo45, Fbxw11, Fbxw2, Fbxw8, FCGR2C, Fcho2, Fdx1, Fem1c, Fermt2, Ferry3, Fgf13, Fgf18, Fgl2, Fhdc1, Fhip1b, Fibcd1, Fignl2, Fkbp3, Fkrp, Flnb, Flt1, Flvcr1, Flywch1,
Fmr1, Fnbp1, Fndc10, Fndc3a, Fosl2, Foxd2, Foxe1, Foxe3, Foxf1, Foxk1, Foxk2, Foxo3, Foxp1, Foxp4, Foxred2, Frat1, Frrs1l, Fryl, Fsaf1, Fsd1l, Fst, Ftsj3, Fus, Fut4, Fxn,
Fxr2, Fzd1, Fzd9, Fzr1, G2e3, Gab2, Gabbr2, Gabra1, Gabra4, Gabra5, Gabrb1, Gadd45a, Gadd45b, Galnt15, Galnt18, Galnt2, Galnt3, Galr2, Gar1, Garem1, Gars1, Gas1, Gas2, Gata5, Gatad2a,
Gatd1, Gbp5, Gbx1, Gbx2, Gcc1, Gch1, Gdf10, Gdnf, Get1, Gfer, Gfi1, Gfod2, Gfpt1, Gfra1, Gga3, Ghsr, Gid4, Gjb3, Gjd2, Gjd3, Gli3, Glmn, Glrb, Gls2, Glt1d1,
Cycs, Gm21992, Gm527, Gmcl1, Gmeb1, Gmeb2, Gna11, Gna12, Gna13, Gnai1, Gnb1l, Gnl1, Gnpat, Gnpda1, Gnptab, Gnptg, Golim4, Gopc, Gpaa1, Gpatch8, Gpbp1, Gpbp1l1, Gpc1, Gpr135, Gpr137b,
Gpr137c, Gpr139, Gpr19, Gpr25, Gpr27, Gpr37, Gpr6, Gpr62, Gprc5b, Gprin1, Gprin2, Gps1, Gpsm1, Grb2, Greb1, Grid1, Grik1, Grik3, Grin2a, Grin3a, Grk2, Grsf1, Grtp1, Gsc, Gsc2,
Gsg1l, Gsk3b, Gstm1, Gsx1, Gtf2a1, GTF2H2C, Gtf2i, Gtf3a, Gtpbp6, Gucy1a2, Guk1, Gusb, Gxylt1, Gxylt2, Gzmb, H1f10, H1f2, H2ac20, H2ac4, H2bc11, H2bc13, H2bc4, H2BC5, H4C15, Hacd1,
Hapln4, Hapstr2, Haspin, Haus6, Hbp1, Hcn3, Hdac2, Hdac5, Hdgfl1, Hdgfl3, Hdlbp, Heca, Hecw2, Herc2, Herpud2, Hes5, Hipk2, Hipk3, Hivep1, HLA-DMA, Hlcs, Hlx, Hmg20a, Hmg20b, Hmgb3,
Hmgn1, Hnf1b, Hnrnpa0, Hnrnpa1, Hnrnpab, Hnrnpd, Hnrnph3, Hnrnpk, Hnrnpu, Hnrnpul2, Homer2, Hook2, Hoxa4, Hoxd3, Hoxd4, Hpcal1, Hps6, Hras, Hrh3, Hs3st3b1, Hs3st4, Hs6st1, Hs6st3, Hsdl1, Hsf1,
Hsf4, Hspa4, Hspd1, Hspe1, Hspg2, Hsph1, Htatip2, Htatsf1, Htr6, Htra2, Iba57, Ibtk, Ica1l, Ide, Idh2, Ier5l, Ift140, Ift25, Ift70b, Igdcc3, Igdcc4, Igf1r, Igf2bp2, Igf2r, Igfbp2,
Igfbp3, Igsf21, Ikbip, Il4i1, Ildr2, Ilf3, Ilkap, Ilrun, Ing3, Inhbb, Ino80c, Ino80d, Insig1, Insm1, Insyn1, Insyn2a, Ints11, Ints15, Ints3, Ints6, Ints7, Ipmk, Ipo5, Iqcc, Iqgap2,
Iqsec1, Iqsec3, Irf2bp2, Irf2bpl, Irgm1, Irs2, Irx2, Irx4, Irx6, Isca1, Iscu, Ism1, Isoc1, Itgb7, Itm2a, Itprid2, Jade1, Jag2, Jak2, Jazf1, Jcad, Jdp2, Jmy, Josd1, Kbtbd13,
Kbtbd2, Kcna5, Kcnb1, Kcnd2, Kcnf1, Kcng1, Kcnh2, Kcnh5, Kcnh8, Kcnj12, Kcnk1, Kcnk12, Kcnk4, Kcnk5, Kcnmb4, Kcnn2, Kcnq2, Kcnq5, Kcnv1, Kctd1, Kctd12, Kctd13, Kctd21, Kctd6, Kctd8,
Kdelr2, Kdm1a, Kdm2a, Kdm3a, Kdm7a, Kdsr, Keap1, Khdrbs1, KIAA0930, KIAA1549L, KIAA1755, Kif18b, Kif1c, Kifc1, Kin, Klc1, Klc3, Klf10, Klf11, Klf13, Klf14, Klf2, Klf7, Klhdc8a, Klhl2, Klhl29,
Klhl8, Klhl9, Klrc1, Mafa, Klrg2, Kmt2c, Kmt2e, Kpna3, Kpna4, Kpna7, Krcc1, Krit1, KRTAP13-3, KRTAP4-3, KRTAP4-5, Krtcap3, L3mbtl1, L3mbtl3, Lactb, Large1, Larp1, Larp1b, Larp7, Lbr, Lca5l,
Lcmt2, Lcor, Lcorl, Ldb2, Ldlrad3, Lemd1, Letmd1, Lgi2, Lgr5, Lgr6, Lhfpl2, Lhx1, Limd1, Limk1, Lin28b, Lin54, Lin9, Lingo1, Lingo2, Lingo3, Llgl1, Lmbr1, Lmf1, Lmo1, Lmtk2,
LOC102724023, LOC102724428, LOC107987479, Lonp1, Lonrf1, Lonrf2, Loxl1, Lpcat1, Lpxn, Lratd1, Lrba, Lrch1, Lrch2, Lrfn2, Lrig1, Lrig3, Lrp3, Lrp6, Lrrc10b, Lrrc24, Lrrc42, Lrrc56, Lrrc7, Lrrc75a, Lrrc8b,
Lrrc8d, Lsm1, Lsm11, Lsm14b, Lsr, Ltb, Ly6h, Ly86, Lypla1, Lysmd2, Lysmd3, Macf1, Macir, Maco1, Macrod2, Mael, Maf, Mafg, Magi1, Magi2, Magi3, Majin, Mak16, Maml1, Man1a2,
Man1c1, Man2a2, Manba, Maneal, Map1b, Map3k1, Map3k11, Map3k15, Map3k2, Map3k9, Map4k1, Map4k3, Map4k5, Map6d1, Map7d1, Map7d2, Mapda, Mapk4, Mapk6, Mapk7, Mapk8, Mapk8ip1, Mapkapk5, Ebf3, Mapt,
Marchf4, Marchf6, Marchf7, Marchf9, Mast2, Mast4, Mau2, Maz, Mbd6, Mbtd1, Mbtps1, Mcl1, Mcmbp, Mcrip1, Mdga2, Mdm2, Meaf6, Mecp2, Med12, Memo1, Mepce, Mesd, Mesp1, Metap1, Metap1d,
Mettl22, Mettl25b, Mex3b, Mex3c, Mex3d, Mfap1a, Mfhas1, Mfsd11, Mfsd2a, Mfsd6, Mfsd8, Mga, Mgat4a, Mia3, MICOS10-NBL1, Micu2, Mier2, Mif4gd, Miga2, Minar1, Mindy2, Mink1, Mis18a, Misp3, Mixl1,
Mlh3, Mllt3, Mlxipl, Mmaa, Mn1, Mob2, MOGAT3, MORC2, Mosmo, Mov10, Pfn2, Mphosph9, Mpig6b, Mpzl1, Mreg, MRFAP1L1, Mroh5, Mrpl14, Mrpl17, Mrpl30, Mrpl32, Mrpl40, Mrpl41, Mrpl45, Mrpl48,
Mrps26, Mrps33, Mrps6, Mrps7, Mrs2, MSANTD3-TMEFF1, Msantd5, Msh3, Msh4, Msi1, Msi2, Msl1, Msl2, MT1X, Mta1, Mtch2, Mtcl1, Mtcl2, Mtfr1l, Mtmr7, Mtrfr, Mtss1, Mtss2, Mvb12b, Myb,
Mybl2, Mycbp2, Mycn, Myd88, Myef2, Myh9, Myl12a, Myl12b, Myl2, Mylpf, Myo19, Myo1b, Myom1, Mypop, Myt1l, Mzf1, N4bp1, Naa25, Nab1, Nacc2, Nadk2, Nagpa, Nalf2, Nanos1, Nat8l,
Nav1, Nbea, Nbeal1, Nbeal2, Ncam1, Ncaph, Ncbp1, Nck1, Nckap1, Nckap5l, Nckipsd, Ncoa1, Ncoa2, Ncoa3, Ncoa5, Ncoa6, Ncoa7, Ncor2, Ndc80, Ndfip2, Ndst1, Ndst3, Ndufa11, Ndufab1, Ndufaf4,
Ndufb4, Ndufv2, Nedd1, Nedd4, Nefh, Nell2, Nemp1, Neto2, Neurod1, Neurog1, Nexmif, Nfatc2, Nfil3, Nfix, Nfkb1, Nfkbia, Nfxl1, Nfya, Nherf2, Nhlrc1, Nhs, Nhsl1, Nhsl2, Nicol1, Nipal2,
Nipal3, Nkain2, Nkain4, Nkapl, Nkd2, Nkx2-4, Nkx6-2, Nmrk1, Nob1, Nog, Arc, Nol4l, Nop56, Notum, Noxo1, Npat, Npbwr1, Npepps, Npnt, Nppc, Npr1, Npr2, Nprl2, Nprl3, Nptx2,
Nptxr, Nr2c2, Nr2f1, Nr2f6, Nr3c2, Nr4a2, Nr4a3, Nras, Nrg1, Nrg2, Nrg4, Nsd2, Nsf, Nsg1, Nt5c2, Ntn3, Ntng2, Ntrk2, Nubp2, Nubpl, Nudt11, Nudt3, Nudt4, Nup153, Nup210,
Nup50, Nup62, Nutf2, Nxf1, Nxn, Nyap1, Oard1, Oas1b, Oaz1, Obsl1, Ocln, Oga, Ogfod2, Olig1, Opn3, Orai3, Orc6, Osgin2, Ostf1, Otud1, Otud3, Otulin, P2rx5, P3h2, P4ha1,
P4hb, Pabir1, Pabpc1l2b, Pabpc6, Pacs1, Pacs2, Pacsin2, Pafah1b1, Pagr1a, Paip1, Palm, Pals2, Pank1, Pank3, Panx1, Paqr4, Pard3, Pard6b, Parp6, Patl1, Pax2, Paxbp1, Paxip1, Pbdc1, Pbld1,
Pbx3, Pcbp2, Pcdh10, Pcdh8, Pcdha4, Pced1a, Pcgf6, Pcmtd1, Pcnp, Pcnx1, Pcnx2, Pcnx3, Pcnx4, Pdcd5, Pde3b, Pde4dip, Pde6d, Pde7a, Pde8a, Pdf, Pdia3, Pdia5, Pdik1l, Pdk3, Pdlim5,
Pdlim7, Pdpr, Pds5a, Pds5b, Pdzd2, Pdzd4, Pdzd8, Pdzrn3, Peak1, Peds1, Peli2, Penk, Per2, Pex10, Pex5l, Pfdn1, Pfn1, Pgap1, Pgp, Pgrmc2, Phactr4, Phc3, Phf10, Phf12, Phf2,
Phf21a, Phf21b, Phf3, Phf7, Phgdh, Phip, Phtf2, Pi4ka, Pias4, Piezo1, Pigp, Pigu, Pigv, Pigw, Pigx, Pik3ca, Pik3cb, Pik3r1, Pim3, Pink1, Pip4k2a, Pip5k1b, Pithd1, Pitpnm2, Pitpnm3,
Pitrm1, Pkdcc, Pkn1, Pkn2, Pkp1, Pla2g12a, Plcd3, Plcl2, Pld2, Plekha8, Plekhb2, Plekhf2, Plekhj1, Plin5, Plppr3, Pls1, Plxdc1, Plxna1, Plxna4, Plxnc1, Plxnd1, Pm20d2, Pmepa1, Pmpca, Pmpcb,
Pnpla2, Pnpt1, Poc1b, Podn, Podxl, Podxl2, Pofut1, Pola2, Polh, Polr1d, Polr2a, Polr2e, POLR2J3, Polr3h, Polrmt, Pom121, Pon2, Popdc1, Pot1a, POTEF, Potefam1, Pou2f1, Pou2f2, Pou4f1, Pou4f3,
Ppa1, Ppa2, Ppfia1, Ppic, Ppm1n, Ppp1cb, Ppp1r13b, Ppp1r26, PPP1R2B, Ppp1r3d, Ppp1r3e, Ppp1r3f, Ppp1r8, Ppp2ca, Ppp2r2c, Ppp2r3a, Ppp2r5d, Ppp2r5e, Ppp3ca, Ppp3cc, Ppp6r1, Ppp6r2, PRAMEF7, Prdm11, Prdm15,
Prdm16, Prdm2, PRDM7, Prdx5, Preb, Prelid3a, Prickle1, Prima1, Prkaa1, Prkar2b, Prkca, Prkcd, Prkce, Prkcsh, Prkd1, Prkd3, Prkg1, Prkrip1, Prmt2, Prmt3, Prmt6, Prmt7, Prob1, Proc, Prpf40a,
PRR23B, Prr35, Prr7, Prrg3, Prrt4, Prss50, Prtn3, Psip1, Psma2, Psma7, Psmb9, Psmc5, Psmg1, Psmg2, Pspc1, Pstk, Ptar1, Ptbp3, Ptcd1, Ptgr3, Ptk2, Ptov1, Ptp4a1, Ptpn11, Ptpn12,
Ptpn4, Ptpra, Ptprd, Ptprf, Ptprm, Ptprs, Ptprt, Ptpru, Ptprz1, Pttg1ip, Purb, Purg, Pusl1, Pvr, Pxmp2, Pygo1, Qki, Qser1, Qsox2, Qtman, R3hdm4, Rab10, Rab11fip1, Rab11fip2, Rab11fip3,
Rab11fip4, Rab14, Rab15, Rab33b, Rab35, Rab3ip, Rab8a, Rab9, Rabep1, Rabgap1l, Rabif, Rabl6, Rad21, Rad23b, Rad51ap1, Rai1, Ralgapa1, Ralgps1, Ralgps2, Ralyl, Ran, Ranbp17, Ranbp3, Ranbp9, Rap1gds1,
Rapgef1, Rapgef6, Raph1, Rasa2, Rasa3, Rasgef1a, Rasgrf1, Rassf2, Rassf3, Rassf8, Raver2, Rb1, Rbbp4, Rbbp7, Rbfox2, Rbm15, Rbm15b, Rbm18, Rbm33, Rbms3, Rbmxl1, Rbx1, Rcan2, Rcan3, Rcbtb1,
Rchy1, Rcor1, Rdh10, Rdh16, Reep3, Rela, Reps1, Ret, Retreg1, Retreg2, Retreg3, Rev1, Rev3l, Rflnb, Rfng, Rftn1, Rfx2, Rfx7, Rfxap, Rgma, Rgs10, Rgs12, Rgs19, Rgs7bp, Rgs9bp,
Rhbdf1, Rheb, Rhoa, Rhobtb2, Rictor, Rilpl1, Rimkla, Rims2, Ripk2, Rmdn1, Rnase1, RNASE7, Rnf111, Rnf126, Rnf130, Rnf138, Rnf144a, Rnf149, Rnf157, Rnf166, Rnf167, Rnf169, Rnf170, Rnf180, Rnf19b,
Rnf2, Rnf208, Rnf228, Rnf24, Rnf40, Rnf44, Rnf7, Rnpc3, Rock1, Rock2, Rora, Rpap3, Rpl19, Rpl22l1, Rpl5, Rpp38, Rprd1b, Rps17, Rps27l, Rps5, Rps6, Rps6kb1, Rpsa, Rras2, Rrbp1,
Rrm2, Rrn3, Rspo2, Rspo4, Rsrc1, Rtl6, Rtl8c, Rtn3, Rtn4r, Rundc3b, Rusc2, Rxrb, Rxylt1, Rybp, Ryk, Ryr2, Cabp1, Sac3d1, Safb, Safb2, Sall3, Samd10, Samd5, Samhd1, Samtor,
Sanbr, Sap18, Sap30, Sars1, Satb1, Sav1, Sbf1, Scaf1, Scaf11, Scaf4, Scamp1, Scamp5, Scand1, Scarf2, Scmh1, Scn1b, Scn5a, Scrt2, Scube1, Scube2, Scube3, Sdc3, Sdf2l1, Sdf4, Sdha,
Sdhaf4, Sdk1, Sdk2, Sec14l1, Sec24b, Sec61a1, Sec61b, Selenon, Sema3f, Sema4d, Sema5a, Sema6b, Sema7a, Senp2, Senp5, Senp8, Septin2, Septin5, Serinc1, Serp1, Sertad4, Sestd1, Setbp1, Setd3, Setd5,
Sez6, Wbp4, Sf3a2, SFTPA2, Sfxn1, Sfxn2, Sgsm2, Sgta, Sh2b1, Sh2b3, Sh3bp1, Sh3bp4, Sh3bp5, Sh3gl1, Sh3glb1, Sh3glb2, Sh3rf3, Shank3, She, Shisa3, Shisa6, Shisa7, Shisa8, Shisal1, Shox2,
Shprh, Shtn1, SIAH1, Siah2, Sike1, Sinhcaf, Sipa1l2, Sirpb1a, Sirt7, Six2, Ska1, Skap1, Ski, Skic3, Skil, Slbp, Slc12a2, Slc12a6, Slc13a5, Slc15a4, Slc16a1, Slc16a10, Slc16a6, Slc18a1, Slc19a1,
Slc22a17, Slc22a23, Slc22a3, Slc22a5, Slc23a1, Slc24a4, Slc25a10, Slc25a12, Gda, Slc25a16, Slc25a21, Slc25a23, Slc25a36, Slc25a37, Slc25a4, Slc25a40, Slc27a3, Slc30a1, Slc30a4, Slc30a5, Slc35a5, Slc35b3, Slc35d1, Slc35f3, Slc35g1, Slc36a4,
Slc37a2, Slc38a1, Slc38a2, Slc38a4, Slc39a11, Slc41a2, Slc4a11, Slc5a3, SLC60A2, Slc6a11, Slc6a16, Slc6a17, Slc6a20b, Slc6a4, Slc6a6, Slc6a7, Slc7a10, Slc7a14, Slc7a1, Slc7a2, Slc7a5, Slc7a6os, Slc9a7, Slc9d1, Slco3a1, Slco5a1,
Slit3, Slitrk4, Slk, Sltm, Slx4, Smad3, Smad4, Smad5, Smap1, Smarca4, Smarca5, Smarcc1, Smarce1, Smc6, Smg6, Smg7, Smg9, Smim29, Smoc2, Smtnl2, Smurf1, Smurf2, Smyd2, Smyd4, Snap29,
Snap91, Sncb, Snorc, Snrk, Snrnp70, Snx10, Snx12, Snx13, Snx16, Snx18, Snx25, Snx27, Snx3, Snx7, Sobp, Socs2, Socs4, Socs5, Sorbs1, Sorcs3, Sort1, Sos1, Sos2, Sowaha, Sowahb,
Sox1, Sox11, Sox12, Sox21, Sox3, Sox5, Sp3, Spag9, Spast, Spata17, Spata32, Spcs3, Specc1l, Spint2, Spire1, Spire2, Spns1, Spns2, Spred1, Spring1, Sprtn, Sptan1, Sptbn1, Srcin1, Srp54a,
Srp68, Srpk1, Srr, Srrm1, Srsf2, Srsf3, Srsf6, Srsf7, Srsf9, Ss18l1, Ssbp4, Ssh1, Ssx2ip, SSX4B, St13, St8sia1, St8sia2, Stac2, Stam, Stard10, Stat5b, Stat6, Stau1, Stau2, Stc2,
Stim1, Stim2, Stip1, Stk11, Stk24, Stk38, Stk39, Stkld1, Ston1, Stpg1, Strbp, Stx12, Stx1b, Stx2, Stxbp5, Stxbp6, Sugp1, Sulf2, Sult2b1, Sult4a1, Sumo2, Sun1, Sun2, Supt3, Supt4a,
Surf4, Susd1, Susd4, Suv39h1, Suv39h2, Suz12, Sv2c, Sycp3, Syde2, Sympk, Syn1, Syn2, Syncrip, Synm, Syt12, Syt5, Tab2, Tacstd2, Tada2a, Tada2b, Taf4, Taf5l, Taf8, Taf9, Tafa5,
Tal2, Tamm41, Tanc2, Tango6, Taok2, Tarbp1, Tbc1d10b, Tbc1d15, Tbc1d24, Tbc1d2b, Tbc1d4, Tbc1d5, Tbc1d9b, Tbcb, Tbk1, Tbkbp1, Tbl1x, Tbx18, Tcerg1l, Tcf12, Tcf20, Tcf25, Tcf7, Tcf7l1, Tcfl5,
Tcta, Tdp1, Tdp2, Tdrd1, Tdrd3, Tdrd5, Tektl1, Telo2, Tenm3, Tent4a, Tent4b, Tent5a, Tet2, Tex19.1, Tex2, Tex261, Tfap2a, Tfap2b, Tfap2c, Tfap2e, Tfdp1, Tff1, Tfg, Tgfa, Tgfb2,
Tgfbr3, Thap12, Thap4, Them4, Thop1, Thrb, Tial1, Tiam1, Tigd5, Timm13, Timm50, Tiprl, Tjp1, Tktl2, Tle1, Tle4, Tlk1, Tlnrd1, Tlx3, Tm2d2, Tm9sf1, Tm9sf2, Tmcc1, Tmco6, Tmed4,
Tmem106c, Tmem121b, Tmem131l, Tmem132d, Tmem132e, Tmem143, Tmem158, Tmem165, Tmem170b, Tmem198, Tmem200b, Tmem201, Tmem221, Tmem238, Tmem243, Tmem245, Tmem250, Tmem254, Tmem263, Tmem266, Tmem268, Tmem271rt, Tmem43, Tmem54, Tmem60,
Tmem65, Tmem9b, Tmf1, Tmprss12, Tmtc1, Tmtc2, Tnfrsf8, Tnni2, Tns3, Top6bl, Tor1aip1, Tox3, TP53BP2, Tpm2, Tprn, Tpst2, Trabd2b, Traf3, Tram1, Trap1, Trappc10, Trhde, Trib1, Trib2, Trim23,
Trim3, Trim46, Trim71, Trim8, Trio, Trit1, Trmt10c, Trnp1, Trp53rkb, Trpc4, Trpm7, Trps1, Trpv4, Tsacc, Tsc22d1, Tsc22d4, Tsen2, Tshz1, Tshz3, Tspan5, Tspan7, Tsr3, Tstd2, Ttbk1, Ttbk2,
Ttc19, Ttc28, Ttc3, Ttc7b, Tti1, Ttll11, Ttll12, Tuba1a, Tuba1b, Tubd1, Tubg1, Tubg2, Tubgcp3, Tuft1, Tug1, Tusc1, Twsg1, Txlna, Txndc16, Txnl4a, U2af1, U2af2, Ubac2, Ubald1, Ubald2,
Ubap2l, Ube2d1, Ube2d2a, Ube2h, Ube2m, Ube2o, Ube2ql1, Ube2r2, Ube2v1, Ube3c, Ube3d, Ubl4a, Ubqln2, Ubr5, Ubtd2, Ufsp1, Ugcg, Uggt1, UGT1A3, Ugt8a, Ulk2, Unc13d, Unc50, Unc5a, Unc5b,
Unc5c, Unc5d, Unkl, Upf1, Urb2, Usp1, Usp12, Usp13, Usp24, Usp25, Usp27x, Usp32, Usp34, Usp38, Usp4, Usp48, Usp53, Usp8, UTP14C, Utp18, Utp25, Utp4, Uxs1, Vamp3, Vangl1,
Vapa, Vapb, Vat1, Vav2, Vcpkmt, Vdac3, Vegfc, Vezf1, Vipr1, Vkorc1l1, VN1R5, Vps13a, Vps13c, Vps16, Vps26c, Vps35, Vps37d, Vps8, Vstm2l, Vsx1, Vta1, Wasl, Wdfy3, Wdr12, Wdr13,
Wdr20, Wdr41, Wdr45, Wdr53, Wdr89, Wnk2, Wnt2, Wnt4, Wnt5b, Wnt6, Wnt7a, Wnt9a, Wtip, Wwc1, Wwp1, Xk, Xkr4, Xpa, Xpnpep3, Xpo4, Xpo5, Xpo7, Xxylt1, Xylt2, Yap1,
Yars2, Ybx1, Ybx3, Yeats2, Yipf3, Yrdc, Ythdf2, Ythdf3, Ywhah, Zbed4, Zbtb1, Zbtb14, Zbtb16, Zbtb18, Zbtb2, Zbtb21, Zbtb25, Zbtb34, Zbtb4, Zbtb41, Zbtb44, Zbtb46, Zbtb5, Zbtb8a, Zbtb8os,
Zc3h14, Zc3h18, Zc3h7a, Zc3h8, Zc3hav1l, Zcchc14, Zcwpw1, Zdhhc17, Zdhhc20, Zdhhc21, Zdhhc23, Zdhhc3, Zfand4, Zfp12, Zfp2, Zfp219, Zfp281, Zfp316, Zfp318, Zfp329, Zfp367, Zfp423, Zfp467, Zfp516, Zfp518b,
Zfp521, Zfp541, Zfp652, Zfp653, Zfp664, Zfp704, Zfp711, Zfp786, Zfp787, Zfp827, Zfp91, Zfpm1, Zfpm2, Zfta, Zfyve28, Zic2, Zic5, Zkscan2, Zmat3, Zmym4, Zmym5, Zmynd11, Zmynd19, Zmynd8, ZNF236,
ZNF292, ZNF34, ZNF395, ZNF397, ZNF429, ZNF438, ZNF454, ZNF483, ZNF627, ZNF777, ZNF780A, ZNF853, Znfx1, Znhit2, Znrf3, Znrf4, Zrsr2, Zswim5, Zswim6, Zxdc, Zzz3
